Increased CSF xylitol concentration
Homo sapiens, Human Phenotype Ontology gene annotations

The concentration of xylitol in the cerebrospinal fluid is above the upper limit of normal.

Identifier: HP:0410075
Synonyms: Increased level of xylitol in cerebrospinal fluid; Increased level of xylitol in CSF
Parent terms: is a Abnormal CSF metabolite concentration

Genes with this phenotype in their diseases (1):
- RPIA (ribose 5-phosphate isomerase A): ribose-5-P isomerase deficiency (OMIM:608611)
